GO term: phosphatidylglycerol phospholipase C activity
Species: Saccharomyces cerevisiae S288C
Database: Gene Ontology annotations
Description: Catalysis of the reaction: a 1,2-diacyl-sn-glycero-3-phospho-(1'-sn-glycerol) + H2O = sn-glycerol 3-phosphate + a 1,2-diacyl-sn-glycerol + H+.
Identifier: GO:0034479
Synonyms: phosphatidylglycerol phospholipase C-type activity
Parent terms: is a C-type glycerophospholipase activity
Aspect: molecular function
Evidence codes: IBA biological aspect of ancestor; IDA direct assay; IEA electronic annotation; IMP mutant phenotype

Genes annotated directly (1):
- PGC1 (phosphatidylglycerol phospholipase): enables, IDA PMID:18434318; IMP PMID:18434318; IBA; IEA
